mitochondrial tRNA processing (GO:0090646)
Homo sapiens, miEAA, GO Annotations indirect mature

microRNAs (40):
- hsa-miR-5691
- hsa-miR-3663-5p
- hsa-miR-371b-5p
- hsa-miR-93-5p
- hsa-miR-877-3p
- hsa-miR-3150b-3p
- hsa-miR-378a-5p
- hsa-miR-3915
- hsa-miR-588
- hsa-miR-19b-1-5p
- hsa-miR-4784
- hsa-miR-615-3p
- hsa-miR-6843-3p
- hsa-miR-1224-5p
- hsa-miR-6858-5p
- hsa-miR-548s
- hsa-miR-616-5p
- hsa-miR-4435
- hsa-miR-373-5p
- hsa-miR-129-5p
- hsa-miR-8055
- hsa-miR-19a-5p
- hsa-miR-4755-3p
- hsa-miR-16-5p
- hsa-miR-1304-5p
- hsa-miR-6885-3p
- hsa-miR-484
- hsa-miR-3187-3p
- hsa-miR-6759-3p
- hsa-miR-6131
- hsa-miR-4689
- hsa-miR-92a-3p
- hsa-miR-19b-2-5p
- hsa-miR-6848-3p
- hsa-miR-6782-3p
- hsa-miR-6805-3p
- hsa-miR-4781-3p
- hsa-miR-372-5p
- hsa-miR-137-3p
- hsa-miR-183-5p
